# 3,3',5'-Triiodo-L-thyronine

Organism: Homo sapiens
Source: DSigDB
Evidence: PubChem bioassay activity

Targets (1):
- PPARG (peroxisome proliferator activated receptor gamma): Ratio Potency (uM) 5.15221 uM
